# Robinow-Sorauf syndrome

Organism: Homo sapiens
Source: GenCC gene-disease validity submissions

Genes (1):
- TWIST1 (twist family bHLH transcription factor 1): strong (autosomal dominant, PanelApp Australia) PMID:9585583 PMID:12116251

Identifier: MONDO:0008391
